# cyclase activity

Organism: Drosophila melanogaster
Source: Gene Ontology annotations
Aspect: molecular function
Evidence codes: IEA electronic annotation

Catalysis of a ring closure reaction.

Genes annotated directly: enables, IEA (19):
Ac3 Ac76E Ac78C ACXD CG10738 CG31183 CG3216 CG32301 CG32305 CG33958 CG34357 CG42637 CG43373 Gyc32E Gyc76C Gyc88E Gycalpha99B Gycbeta100B rut

Further genes annotated to more specific terms (8):
Ac13E, ACXA, ACXB, ACXC, ACXE, Gyc89Da, Gyc89Db, Rtca

Identifier: GO:0009975
Parent terms: is a catalytic activity
Child terms with annotated genes: RNA-3'-phosphate cyclase activity (1); adenylate cyclase activity (13); guanylate cyclase activity (13)
